Gene set: BT483 BREAST
Species: Homo sapiens
Database: Enrichr library Cancer Cell Line Encyclopedia
Set type: genes highly expressed in a cancer cell line relative to other lines
Resource: https://portals.broadinstitute.org/ccle/home

Genes (203):
ABCC13, AFF3, AGR3, ALDH3B2, AMZ1, ANKRD30A, ANXA9, ARHGAP39, ARID4B, ASH2L, ATP8A2, BAIAP3, BCL9, BNIPL, BRD1, BRF2, BTBD9, C5AR2, CA5B, CACNA1D, CACNA1H, CACNB3, CACNG4, CALML5, CAMK2B,
CAMP, CAPSL, CCDC125, CCDC196, CDSN, CERS2, CFAP184, CISH, CLEC3A, CLSTN3, CMYA5, CREB3L4, CRNKL1, CSAD, CSRNP2, CYP2B7P, CYP4Z1, CYP4Z2P, DBNDD1, DCAF10, DCPH1, DEGS2, DLX3, DSCAM-AS1, DZANK1,
EFHD1, EFNA3, ELAPOR1, ELF5, ERLIN2, ESR1, ETNK2, F7, FAM110A, FAM234B, FAM66C, FBXO28, FLJ45983, FOXI1, FRS2, FSIP1, GATA3, GATA5, GFRA1, GGT6, GOLGA3, GREB1, GRPR, GTF2E1, H4C8,
HCAR1, HDAC11, HHAT, HID1, HOXC11, HPX, HS6ST3, IFITM10, IFT122, IGFBP5, IL19, IL20, IRX5, KCNF1, KCNK5, KCTD6, KIAA0232, KISS1R, KMT2C, KNDC1, KRT32, KRT37, LMTK3, LOC100128098, LOC100130992,
LOC100134229, LOC100287813, LOC100506354, LOC100506409, LOC100506497, LOC100506930, LOC100507025, LOC254559, LOC338651, LPAR4, LURAP1L, MAP3K1, MAPKAPK2, MAPT, MC2R, MCF2L, MESP2, MGP, MINDY1, MPP2, MRTFB, MUC5B, MYRFL, NAT1, NECAB3,
NECTIN4, NKAIN1, NPY1R, NPY5R, NVL, P2RX2, PAQR6, PARD6B, PDCD4, PEX11A, PGLYRP2, PIP, PLEKHF2, PLIN1, PLXNA3, PNCK, PP14571, PPIL2, PPM1J, PPP1R3D, PPP2R2C, PRLR, PWWP3B, RAB11FIP1, RARA,
RCOR3, REEP1, RERG, RGL2, RGS11, RHPN1-AS1, RIIAD1, RTL10, RTN1, RYR1, S1PR3, SCUBE2, SEMA3F, SERPINA5, SETD1B, SIDT1, SLC24A3, SLC25A29, SLC7A13, SNED1, SPAG6, SPATA18, SPDEF, SPMIP5, SPTSSB,
SRARP, STXBP5L, SUSD4, SVOPL, SYCP2, TCL6, TFF1, TFF3, TGFB3, TINCR, TMEM132A, TMEM229B, TMEM79, TRIL, TRIM3, TRPS1, TSPAN9, UBE3B, UPK1A, WDR26, WNK1, WWP1, XK, ZBTB46, ZMAT4,
ZMYND10, ZNF467, ZNF552
